Organism: Homo sapiens
Source: Enrichr library DGIdb Drug Targets 2024
Set type: protein targets of a drug or compound
Resource: https://dgidb.org/

Genes (11):
- ALK (ALK receptor tyrosine kinase)
- BCL2 (BCL2 apoptosis regulator)
- BCL2L1 (BCL2 like 1)
- BCL2L2 (BCL2 like 2)
- BRAF (B-Raf proto-oncogene, serine/threonine kinase)
- FGFR2 (fibroblast growth factor receptor 2)
- NRAS (NRAS proto-oncogene, GTPase)
- POLI (DNA polymerase iota)
- POLK (DNA polymerase kappa)
- PTEN (phosphatase and tensin homolog)
- TP53 (tumor protein p53)

Gene list: NAVITOCLAX
